Organism: Rattus norvegicus
Source: Rat Genome Database disease ontology annotations
Evidence codes: ISO sequence orthology

Genes annotated directly (1):
- Twnk (twinkle mtDNA helicase): ISO from OMIM; ISO from ClinVar PMID:18593709

Disease: Perrault Syndrome 5
Identifier: DOID:9000124
Synonyms: PRLTS5
Parent terms: is a Perrault syndrome
